Organism: Homo sapiens
Source: Harmonizome dataset NURSA Protein-Protein Interactions
Set type: interacting protein
Association: protein-protein associations by co-occurrence of proteins in complexes recovered using IP-MS
Measurement: protein complex by immuno-precipitation followed by mass spectrometry

Genes (6):
SHCBP1, MED17, MAPRE3, MED24, RBM12, ZSWIM8

Gene set: PRG4
proteoglycan 4. The protein encoded by this gene is a large proteoglycan that is synthesized by chondrocytes located at the surface of articular cartilage and by some synovial lining cells. This protein contains both chondroitin sulfate and keratan sulfate glycosaminoglycans. It functions as a boundary lubricant at the cartilage surface and contributes to the elastic absorption and energy dissipation of synovial fluid. Mutations in this gene result in camptodactyly-arthropathy-coxa vara-pericarditis syndrome. Alternative splicing results in multiple transcript variants. [provided by RefSeq, Dec 2014] (NCBI Entrez Gene Database, 10216)
Link: http://www.ncbi.nlm.nih.gov/gene/10216
